Organism: Caenorhabditis elegans
Source: WormBase phenotype annotations

Genes whose perturbation gives this phenotype (1):
- cdl-1 (Histone RNA hairpin-binding protein): (RNAi) WBPaper00005599

Phenotype: EMS anterior extension extreme early emb
EMS extends too far anteriorly at the four cell stage.
Identifier: WBPhenotype:0001128
Parent terms: is a cell position defective early emb
